GO term: sarcoplasmic reticulum calcium ion transport
Species: Rattus norvegicus
Database: Gene Ontology annotations
Description: The directed movement of calcium ions (Ca2+) into, out of or within the sarcoplasmic reticulum.
Identifier: GO:0070296
Parent terms: is a calcium ion transport
Child terms with annotated genes: release of sequestered calcium ion into cytosol by sarcoplasmic reticulum (8); calcium ion import into sarcoplasmic reticulum (3)
Aspect: biological process
Evidence codes: IDA direct assay; IEA electronic annotation; IMP mutant phenotype; ISO sequence orthology; ISS sequence or structural similarity

Genes annotated directly (6):
- Sln (sarcolipin): involved in, ISS; IEA; ISO
- Ryr1 (ryanodine receptor 1): involved in, IDA PMID:19230144
- Cacng1 (calcium voltage-gated channel auxiliary subunit gamma 1): acts upstream of or within, ISO
- Ryr3 (ryanodine receptor 3): involved in, IEA
- Atp2a2 (ATPase sarcoplasmic/endoplasmic reticulum Ca2+ transporting 2): acts upstream of or within, ISO | involved in, IDA PMID:21300842
- Ryr2 (ryanodine receptor 2): involved in, IMP PMID:21807619; IEA

Further genes annotated to more specific terms (8):
Nol3 Ccl3 Tmem38b Atp2a1 Tmem38a Ccr5 Zmpste24 Trdn
